myoblast proliferation
Gallus gallus, Gene Ontology annotations

The multiplication or reproduction of myoblasts, resulting in the expansion of a myoblast cell population. A myoblast is a mononucleate cell type that, by fusion with other myoblasts, gives rise to the myotubes that eventually develop into skeletal muscle fibers.

Identifier: GO:0051450
Parent terms: is a cell population proliferation
Aspect: biological process
Evidence codes: IEA electronic annotation

Genes annotated directly (2):
- ATOH8 (atonal bHLH transcription factor 8): involved in, IEA
- IGF1 (insulin like growth factor 1): involved in, IEA
